acetylesterase activity
Gallus gallus, Gene Ontology annotations

Catalysis of the reaction: an acetic ester + H2O = an alcohol + acetate.

Identifier: GO:0008126
Parent terms: is a short-chain carboxylesterase activity
Aspect: molecular function
Evidence codes: IBA biological aspect of ancestor; IEA electronic annotation

Genes annotated directly (5):
- AADAC (arylacetamide deacetylase): enables, IEA
- ABHD1 (abhydrolase domain containing 1): enables, IBA
- ABHD2 (abhydrolase domain containing 2): enables, IEA; IBA
- ABHD3 (abhydrolase domain containing 3): enables, IBA
- CEL (carboxyl ester lipase): enables, IEA
